# PAF1

Organism: Homo sapiens
Source: miEAA, TransmiR Transcription factors precursor

microRNAs (77):
hsa-let-7i, hsa-mir-10393, hsa-mir-10396a, hsa-mir-12136, hsa-mir-1244-1, hsa-mir-1248, hsa-mir-128-2, hsa-mir-1281, hsa-mir-1296, hsa-mir-1304, hsa-mir-141, hsa-mir-150, hsa-mir-1539, hsa-mir-15a, hsa-mir-15b, hsa-mir-16-1, hsa-mir-16-2, hsa-mir-17, hsa-mir-18a, hsa-mir-191, hsa-mir-19a, hsa-mir-19b-1, hsa-mir-200c, hsa-mir-20a, hsa-mir-2355,
hsa-mir-3064, hsa-mir-30c-1, hsa-mir-30e, hsa-mir-3128, hsa-mir-3137, hsa-mir-3138, hsa-mir-3143, hsa-mir-3153, hsa-mir-3175, hsa-mir-3177, hsa-mir-3178, hsa-mir-3188, hsa-mir-3190, hsa-mir-3191, hsa-mir-3193, hsa-mir-3198-2, hsa-mir-3648-2, hsa-mir-3912, hsa-mir-3917, hsa-mir-425, hsa-mir-4420, hsa-mir-4444-1, hsa-mir-4466, hsa-mir-4477b, hsa-mir-4482,
hsa-mir-4485, hsa-mir-4498, hsa-mir-4512, hsa-mir-4639, hsa-mir-4736, hsa-mir-4738, hsa-mir-4751, hsa-mir-5047, hsa-mir-548aa-2, hsa-mir-5695, hsa-mir-6079, hsa-mir-613, hsa-mir-616, hsa-mir-636, hsa-mir-637, hsa-mir-663a, hsa-mir-6734, hsa-mir-6775, hsa-mir-6835, hsa-mir-6857, hsa-mir-7-1, hsa-mir-7705, hsa-mir-7845, hsa-mir-7974, hsa-mir-8075,
hsa-mir-92a-1, hsa-mir-937
